# Sotos syndrome 1

Organism: Homo sapiens
Source: GenCC gene-disease validity submissions

Genes (1):
- NSD1 (nuclear receptor binding SET domain protein 1): definitive (autosomal dominant, Ambry Genetics); strong (autosomal dominant, Genomics England PanelApp); strong (autosomal dominant, Labcorp Genetics (formerly Invitae)) PMID:12464997 PMID:14571271

Identifier: MONDO:0007299
